SCARNA13 (Homo sapiens): relations recorded in curated interaction databases

SCARNA13 interacts with NAF1 (BioGRID) [PMID 16601202]; SIRT7 (BioGRID) [PMID 26867678].